Albifimbria verrucaria: curated Gene Ontology annotations
Source: UniProt-GOA
Evidence codes: EXP inferred from experiment; IDA direct assay

cyanamide metabolic process (biological process, GO:0018890)
- CAH (Cyanamide hydratase): involved in, IDA PMID:2034671

cyanamide hydratase activity (molecular function, GO:0018820)
- CAH: enables, EXP PMID:16173468; enables, EXP PMID:18182434; enables, IDA PMID:2034671

zinc ion binding (molecular function, GO:0008270)
- CAH: enables, IDA PMID:2034671
